GO term: isoamylase complex
Species: Arabidopsis thaliana
Database: Gene Ontology annotations
Description: A protein complex whose composition varies amongst species; in rice it probably exists in a homo-tetramer to homo-hexamer form and in Gram-negative bacteria as a dimer. Functions in the hydrolysis of alpha-(1,6)-D-glucosidic branch linkages.
Identifier: GO:0043033
Parent terms: is a catalytic complex
Child terms with annotated genes: chloroplast isoamylase complex (1)
Aspect: cellular component
Evidence codes: IBA biological aspect of ancestor; IEA electronic annotation

Genes annotated directly (3):
- DBE1 (debranching enzyme 1): part of, IBA; IEA
- ISA1 (isoamylase 1): part of, IBA; IEA
- ISA3 (isoamylase 3): part of, IBA
